GO term: phosphatidylcholine flippase activity
Species: Xenopus laevis
Database: Gene Ontology annotations
Description: Catalysis of the movement of phosphatidylcholine from the exoplasmic to the cytosolic leaflet of a membrane, using energy from the hydrolysis of ATP.
Identifier: GO:0140345
Synonyms: phosphatidylcholine flippase activity (exoplasmic to cytosolic leaflet)
Parent terms: is a phosphatidylcholine intramembrane carrier activity; is a glycerophospholipid flippase activity
Aspect: molecular function
Evidence codes: IEA electronic annotation

Genes annotated directly (1):
- atp8b4.S (ATPase, class I, type 8B, member 4 S homeolog): enables, IEA
